microRNA set: growth plate cartilage development
Species: Mus musculus
Database: miEAA, miRPathDB GO Biological process mature

microRNAs (2):
- mmu-miR-133b-3p
- mmu-miR-133a-3p
